Pathway: Dihydropyrimidine Dehydrogenase Deficiency (DHPD)
Species: Rattus norvegicus
Database: SMPDB, Enrichment Map gene sets
Identifier: SMP0000179
Note: members projected from human orthologs

Genes (21):
Agxt Aldh2 Amt Cth Dld Dmgdh Gamt Gars1 Gatm Gcat Gnmt Maoa Phgdh Psat1 Psph Sardh Sars1 Sds Shmt1 Shmt2 Srr
